Organism: Mus musculus
Source: miEAA, miRTarBase mature

microRNAs (2):
- mmu-miR-30e-5p
- mmu-miR-7b-5p

microRNA set: Araf
